Relations of Homo sapiens EDDM3B in MSigDB transcription factor motif sets, through Pathway Commons

EDDM3B has its expression controlled by LEF1.